microRNA set: CASP10
Species: Homo sapiens
Database: miEAA, miRTarBase mature

microRNAs (32):
hsa-miR-1228-3p hsa-miR-1272 hsa-miR-140-3p hsa-miR-197-3p hsa-miR-19a-5p hsa-miR-19b-1-5p hsa-miR-19b-2-5p hsa-miR-2113 hsa-miR-24-3p hsa-miR-329-5p hsa-miR-34a-5p hsa-miR-377-5p hsa-miR-4284 hsa-miR-4656 hsa-miR-4697-3p hsa-miR-4735-5p hsa-miR-4775 hsa-miR-4794 hsa-miR-5010-3p hsa-miR-580-5p hsa-miR-590-3p hsa-miR-592 hsa-miR-597-5p hsa-miR-6086 hsa-miR-624-3p
hsa-miR-6511a-3p hsa-miR-6511b-3p hsa-miR-655-5p hsa-miR-664a-5p hsa-miR-6765-3p hsa-miR-8057 hsa-miR-8077
